# Activated CD4+ T cell, Blood

Organism: Homo sapiens
Source: CellMarker 2.0
Tissue: Blood
Condition: normal

Marker genes (16):
- CCR6 (C-C motif chemokine receptor 6): experiment (PMID 28566371)
- CD14 (CD14 molecule): experiment (PMID 28566371)
- CD19 (CD19 molecule): experiment (PMID 28566371)
- CD3: experiment (PMID 35185925)
- CD38 (CD38 molecule): experiment (PMID 28566371, 35185925)
- CD3D (CD3 delta subunit of T-cell receptor complex): experiment (PMID 34484194)
- CD4 (CD4 molecule): experiment (PMID 10341394, 28566371, 34484194, 35185925)
- CD45RA: experiment (PMID 28566371)
- CD45RO: experiment (PMID 28566371)
- CD69 (CD69 molecule): experiment (PMID 28566371)
- CXCR3 (C-X-C motif chemokine receptor 3): experiment (PMID 28566371)
- HLADR: experiment (PMID 35185925)
- IL2RA (interleukin 2 receptor subunit alpha): reported as CD25; experiment (PMID 10341394)
- IL7R (interleukin 7 receptor): experiment (PMID 34484194)
- ITGB1 (integrin subunit beta 1): reported as CD29; experiment (PMID 10341394)
- TFRC (transferrin receptor): reported as CD71; experiment (PMID 10341394)

Cell Ontology: CL:0001043
Papers: Changes in CD4+ T lymphocyte subsets in circulating blood and synovial fluid following filtration leukocytapheresis therapy in patients with rheumatoid arthritis. Therapeutic apheresis : official journal of the International Society for Apheresis and the Japanese Society for Apheresis 1999 (PMID 10341394) | Single-Cell RNA Sequencing Reveals Expanded Clones of Islet Antigen-Reactive CD4(+) T Cells in Peripheral Blood of Subjects with Type 1 Diabetes. Journal of immunology (Baltimore, Md. : 1950) 2017 (PMID 28566371) | A Novel Single Cell RNA-seq Analysis of Non-Myeloid Circulating Cells in Late Sepsis. Frontiers in immunology 2021 (PMID 34484194) | High Interferon Signature Leads to Increased STAT1/3/5 Phosphorylation in PBMCs From SLE Patients by Single Cell Mass Cytometry. Frontiers in immunology 2022 (PMID 35185925)
